sphingomyelin transfer activity
Macaca mulatta, Gene Ontology annotations

Removes a sphingomyelin from the outer leaflet of a donor membrane, transports it through the aqueous phase while protected in a hydrophobic pocket, and brings it to the outer leaflet of an acceptor membrane.

Identifier: GO:0140338
Synonyms: sphingomyelin carrier activity
Parent terms: is a phospholipid transfer activity; is a sphingolipid transfer activity
Aspect: molecular function
Evidence codes: IEA electronic annotation

Genes annotated directly (2):
- PLTP (phospholipid transfer protein): enables, IEA
- TMEM63B (transmembrane protein 63B): enables, IEA
